Organism: Homo sapiens
Source: ChEA3 tissue library, skin
Content: genes co-expressed with the factor in samples of this tissue

Co-expressed genes (300):
ZBTB7B, CDC42BPG, EVPL, RAPGEFL1, HR, TRIM29, PLA2G4F, CASZ1, CELSR2, FGFR3, PKP1, EPHB6, RALGDS, PPP1R13L, PPL, ARHGEF4, SH3GLB2, IFFO2, JUP, SPTBN2, SACK1G, NOTCH3, NBEAL2, TOM1L2, CEBPA,
PAK6, HIP1R, DUOX1, MAP3K6, MINK1, RAB40C, PKP3, ANO9, CA12, LTB4R2, ACAP3, FOXN1, NHSL3, VIPR1, ARHGAP27, MYO18A, PLEKHN1, IL17RE, SACK1F, EPHB3, JAG2, CALCOCO1, CAMSAP3, SACK1H, KIFC2,
PLEKHG5, CEP170B, TSNARE1, GRAMD4, LAMA5, NOD2, MARK2, TACC2, TNK2, BICD2, IMPA2, HS3ST6, KLF13, KREMEN1, BAIAP2, EFNA3, LFNG, PER1, RARG, ARHGEF10L, BICDL1, BRD1, ZNF750, EPN2, GRK2,
D2HGDH, SEPTIN5, KCTD15, MAPK13, H6PD, LY6D, MIB2, PHYHIP, JMJD7-PLA2G4B, ALS2CL, CNOT12, ANO8, ITPR3, MFSD2A, ESRP2, YBX3, ATG16L2, LRP4, TEF, TMEM184A, NOTCH1, CDHR1, LDB1, PPFIA3, ETS2,
ARHGEF5, LAD1, FAT2, IL34, ESPN, ALDH3A2, ARHGAP40, TINCR, ANKRD35, IL22RA1, TOLLIP, JUNB, ULK3, PNPLA7, STIM1, DGCR2, NECTIN1, GRHL3, TSKU, DEGS2, LYPD3, PTK6, FURIN, DUOXA1, KLF4,
EPS8L2, TRPV6, EFS, MYH14, PPP2R2C, SEMA4A, GATA3, DMKN, ULK1, PTK2B, WNT4, KRT10, ACVR1B, SUN1, BNIPL, KIAA1671, IL17RC, LMNTD2, GPRIN2, DLL1, SH3RF2, ADAM15, TMEM259, CRYBG2, PKD1,
SYTL1, CCDC120, C6orf132, CRY2, SBF1, CYP4F12, BICDL2, B4GALNT3, PPP1R13B, ASPG, RP11-5A19.5, INAVA, ZBTB7C, ZNF316, ZSWIM8, STAT6, IRX3, MKNK2, PLD2, PLXNB1, NUMA1, RASSF5, OPLAH, SPSB3, FCGBP,
KLK11, SLC22A23, NEURL1B, FAM193B, AHNAK2, CYP26B1, ABLIM2, RBBP8NL, ATG9B, IRX4, WDTC1, RTN4RL1, SLC6A9, FBXL16, LTB4R, HDAC5, ARHGEF37, DOCK6, THBD, CLDN1, ZNF385A, DCST2, PLA2G4E, MLLT6, SACK1C,
MYCL, PARD6G, PLCH2, RHOV, ELMO3, NOP53, DAB2IP, MROH1, TNFRSF18, TPPP, CH507-42P11.8, CLUH, HSD11B2, ALDH3B2, DEF6, CELSR1, PDZD2, ABHD17A, EEIG1, DNAJB2, CYP4F22, SSH3, FOSL2, SCRIB, POU2F3,
SPINT1, GGT6, SUN2, PTPRF, NOXA1, ALOXE3, SBNO2, C2CD4D, PTPN3, NGEF, LLGL2, PIM1, NR1D1, IL20RA, TMEM79, MNMIP1, IL36R, CBX7, MAPKBP1, AC007325.2, GOLGA7B, SLC37A2, DNM2, SEMA3F, TNRC18,
OSBPL2, WNT3A, KMT2D, RALBP1, PHRF1, KCNK7, CUL9, PRKD2, RP11-98L5.5, PARD3, RORC, RP11-1212A22.1, ALDH2, EPS8L1, WASF2, AMN, LTBP4, ALDH3A1, SDC1, C1orf21, PLA2G4B, ZMIZ2, KLC3, BSPRY, KDM2A,
COXFA4L2, S1PR5, CRIP2, CLTB, VPS51, KDM5C, OGDH, AP1G2, THEM5, CALML5, TXNIP, PIM3, LSP1, TLE3, LAMB4, COL7A1, CTDSPL, NAPRT, SKI, PKD1P1, GRHL1, SREBF1, REEP4, TNS4, SLC27A4

Transcription factor: RXRA (retinoid X receptor alpha)
